# DPS complex

Organism: Candida albicans SC5314
Source: Gene Ontology annotations
Aspect: cellular component
Evidence codes: IEA electronic annotation

A protein serine/threonine phosphatase complex that in S. pombe consists of the proteins Dis2, Ppn1, and Swd22.

Genes annotated directly (1):
- GLC7 (type 1 serine/threonine-protein phosphatase catalytic subunit): part of, IEA

Identifier: GO:1990567
Parent terms: is a protein serine/threonine phosphatase complex
